Gene set: RUNX1
Organism: Mus musculus
Source: Enrichr library JASPAR PWM Mouse 2025
Set type: genes with a predicted binding motif of a transcription factor near the promoter
Resource: https://jaspar.elixir.no/

Genes (2498):
Mlxipl, Sycp3, Fsd1, Proz, Srp54a, Sult1e1, Or4f17, Zbtb17, Cc2d2a, Lrch3, Smox, ZNF853, Fbxw20, Plppr3, Slc5a9, FCGR1A, Slc10a4, Rpsa, OR13C8, Pcdha1, Pank2, Bhlhe23, Pi15, Ddias, Htr2c,
Il36rn, Nlrp1a, Soat2, S100a3, ZNF34, Tmem267, NOMO3, Idi1, Pus3, OR8H3, Marchf7, Bzw2, Fbxo22, CYP2A7, Marco, Gpc6, Stx1a, Krt23, B3galt5, Cpq, Kdsr, Or2c1, Psma6, Mamld1, Lypd8,
Flot2, Dpep1, Psmf1, Desi2, Wee2, Dusp13b, Armc7, Rpl23a, Rab9, Pam16, Kcnj2, Slc28a2, Mtfr2, Arpp19, Cenpt, Tnip3, Gprin1, Rarb, Ift122, Ggh, Mis18a, Pcdha11, Defb36, Galnt11, Ass1,
Birc5, Accsl, Ica1, Ktn1, Dennd10, Igfals, Ing3, Oaz3, Pdgfra, Pfkfb4, Flrt1, Gbp6, Bid, Ccdc50, Hhatl, Cox14, Eno1, Mocos, B4galnt1, Cyp11a1, Shisal2a, Rab27b, Rtp3, Tinagl1, Tex55,
SLFN11, Tmbim1, Mepe, Tagln, Pla2g12b, Cwc15, Nutf2, Cracd, Fhip1b, Pabpn1l, Fmo1, Mrps5, Ube2a, ZNF7, Med29, TAS2R1, Neurl3, Antxr1, Tnnc1, FAM9B, Syt3, Mical3, Trrap, Adi1, Ifit1bl2,
Inhca, Grb7, Hbq1a, Usp48, Colec11, Myo3a, Cyyr1, Otop2, Pea15a, Myg1, Gcsam, Cnot7, Ca12, Shisa3, Arhgap32, Sdc2, Kdm4c, Six1, Hydin, Pwp1, Pierce1, Gnl3l, Ccl8, Cenpq, OR7G1,
Cwc22, Trmt13, Otos, Catip, Nup43, CYP4F12, Fbxl2, Slc30a2, Arhgap12, Yipf6, Phf20, Rdh16, Rab33b, Zic5, Efcab10, Artn, Spata7, TAS2R14, Capn8, Ndufa12, Taar5, Ddx60, Kcnn4, Gpr146, P4ha3,
Cdk2ap1, Cfap221, Ttc16, Rfc2, Unc45b, OR11L1, Ercc3, Pgk2, Fgg, Prickle1, Slc6a4, Ints10, Clec4g, Ccr1, ZNF724, Pde6c, Klhdc9, Nat8, Magee2, Sh2d3c, Or4c15, Acly, Rbbp6, Cenatac, Ncapg2,
Amer2, Tunar, Ankrd34b, Sdhaf2, Arsa, Krt84, Selenop, Tmem184a, Hspb8, Gypc, Acot8, Or4c12, Tekt2, Chst3, Hcn3, Clcnka, Nr4a3, Chit1, Mcm9, Dpys, Cfdp1, Nmral1, Slc44a4, Pde2a, Ubash3a,
H2al3, Map3k13, Il1r2, Lrrc55, S1pr4, Foxl3, Gpr18, Rnf115, Alpk3, Chrdl1, Gpt, Dpagt1, Col11a2, Lsp1, Xylt1, Aaas, Pth2r, Psd4, Or10s1, Ak1, Cc2d1b, Ear3, Garnl3, Polk, OR5T2, Zfp821,
Aoc1, Fgf23, Dand5, Hoxa10, Clec4a2, Bltp3a, TAS2R4, Gbgt1, Fsbp, Fam187a, Exo1, Ldoc1, Gdpd3, Cd59a, Shfl, Crppa, Prag1, SLC60A2, Scp2d1, Cep295, Klrd1, Shank2, Prpf38a, Caly, Cdca7,
Lyl1, Rpl22, Agap2, Foxh1, Snrpd2, Adipoq, Adrb3, Hscb, Csrp3, Enpp1, SSX4B, Iqcg, Pgap3, Rpl7a, Arhgef3, Fam8a1, Dhrs3, Nxnl1, Clstn1, OR8U1, KHDC1L, Aldh4a1, Smlr1, Slc2a2, Tyrobp,
Mroh1, Nrde2, Abcg2, Cd22, Rgs14, Ddi2, Poc5, Wdr54, Naca, Vps50, Pebp4, Rhbg, Mllt10, Gpatch4, Abl1, Traf3ip3, OR2A1, Actbl2, Ttr, Exoc3l2, Zbtb4, Lrrc19, Lmnb2, Trp53rkb, Serpinb9,
PRR23B, Fem1c, Gstz1, Irgc, Clta, Oprl1, Tlcd1, Apex2, Map3k21, Ccdc89, Gnpda1, Ly6g6c, Cpa6, Mmp3, Sfrp1, Cers4, MAGED4, Hspb6, Tie1, Rcan1, Itgb6, Matk, Spacdr, Arhgef16, Chordc1,
Ndfip1, Rec114, Isl1, Mrps33, Pnrc1, Scd1, Prkcsh, Rtn1, Or10x1, Acot1, Srpk3, Parp11, Gigyf1, Ankrd49, Znhit1, Cd200r1, Sh2d4b, Slc9a1, Tle7, Sptbn5, Cmc4, Rexo4, Zbp1, Rpl35a, Vtn,
Mid2, Zfp692, Stard8, Sla2, Trmt5, Aadat, Xpnpep2, Col14a1, Or2b6, Cidec, Copz1, Atg9b, Slc39a7, Ankrd60, Spmap1, Ano7, Il22ra2, Med17, Brms1l, Katnbl1, Tiam2, Slc25a18, Kank1, Shprh, Ndufa3,
SRRM5, Sult2b1, LOC107987479, Or6c1, Xylb, Trhr, Bbs10, Carmil3, Rnf25, Dynlt2b, Trappc12, Vgll3, Bex4, Cidea, Sgpp2, Piga, Iqgap3, Calml3, Or6n2, Cd300lf, Zfp775, Anapc7, Syt1, Papss1, Angptl8,
Lmo3, OR5M1, Nsmce1, Rap2b, OR2A4, Gkn2, Tas1r1, Qrich1, Pmm2, Tfap2c, Mtmr3, CYP4F2, Cds2, Dsel, Inpp5e, Catsper4, Tph1, Pabir3, Tex13b, Itgal, Prr9, Or56a3, Pdgfd, Tsr1, PRAMEF7,
Gba1, Or2ag2, Atp5mf, Tmem216, Krcc1, Cdk17, Mrps16, Acaa1a, Fndc10, Erlin1, TRIM6-TRIM34, Fam185a, H1f4, Trpv1, Pzp2, Smc1b, Cela3a, Ifnl2, Plscr4, Med20, Skp1, Lrrc74a, Wdr6, Klhl38, ERVFRD-1,
Atat1, Ccdc200, Spryd4, Itln1, Gm14569, Atp2c1, Or2y1, Or51f1, Cdc7, Golt1a, Bace1, H2ab2, Il18rap, Klhl23, Nol9, Lipe, Fam120c, Dlk1, Pigp, Tmem67, Adck2, Slc9a5, Minar2, Rbm10, ZNF233,
Krabd3, Or10ad1, Gnpda2, Gnas, Prss36, Cmtm5, P2ry10, Or1d2, KHDC3L, Rrp1b, Aldh1a1, Rmi2, Scnn1b, Sec14l5, Sbk2, Fmo5, Wfdc3, P2ry6, Tekt3, Gphb5, Plk3, Asxl1, LY6S, Ptx3, Alas2,
Nfe2, Pmpcb, Cenpi, Pabpn1, Fhit, Cxcr3, Nucb1, C1qtnf3, Gas2l2, Prx, Ostc, Sirpb1a, Cd151, Slc7a8, Tdrd9, Tnfrsf14, Tomm40l, Or4c11, Cyp4f18, Gtf2f1, Apba2, Eras, Tram1l1, Tmem92, Slc25a15,
Arhgef7, Prph2, OR10H2, Or51b6, Gtf2a2, Pdgfc, Tpo, Ndn, Dclre1b, Glmp, Trappc3l, Stat4, ZNF475, DNAH7, Limd2, Macrod1, Rbm47, Or1n2, Adprhl1, Thap7, Potefam1, Fancb, Psmd9, Spink4, Rsu1,
Dhx34, Vwa8, Ppp1r9b, A4gnt, Wfdc12, Prss2, Cyth3, Hoga1, Or4f6, Ggcx, Tmem45a, Cdca8, Scel, H2bc4, TAAR8, S100a9, Dclk1, Mgll, Ngf, Ccnd1, Ifih1, Yipf2, Rnls, Zfp879, Or4a47,
Adm, Tnfsf13, Ets2, Pgap1, Otud6b, Msantd1, Tmem273, GYPE, Trim7, Dym, Bmal1, Glt1d1, Ap4b1, Cmya5, Bysl, Nr1i3, Syt16, Pcdhb13, Snx30, Pik3ip1, Efcab9, Aff3, Trim43b, Parvg, Cox7c,
Adamts13, Pdss2, Ect2, Tgm5, Tbc1d12, Rab42, Trpm6, Or5au1, Apobec4, Obscn, Cxcl3, Tex11, ZNF77, Trim38, Tk1, Nfu1, Cd320, Mtmr1, Kctd10, Dnaja1, Ncbp3, Ermn, Ace2, TNFRSF10D, Nudt9,
Rph3al, Asgr2, Rnf123, Spata31h1, Errfi1, Vim, Magea10, Rc3h2, Fgfr4, Psmc6, Myzap, Svs3a, Hes5, Ndufab1, Hpn, Iqgap1, Pkd1l2, Triml2, Mtg2, Tmem204, Rit2, Or4k1, Trpt1, Lcat, Podnl1,
Or4k15, Pacsin3, Efhc2, Rtl9, Tmub1, Dcstamp, Ccdc9b, Llgl1, Secisbp2, Cxcl10, Ccni, Aqp3, Pikfyve, Ptgr2, CYP3A5, Yif1b, Aldoc, Ccdc90b, ISOC2, Casp1, ACSM2B, Depdc5, Mphosph10, OR5P2, Hsd3b1,
Adrb2, Sez6, Ugt1a6a, C8b, Lrit1, Sec24d, Myo7b, Cmpk1, Or6c6, Anapc15, Ttll13, Pla1a, Enpp7, Cers6, ZNF791, Ms4a1, Bbs9, OR56B4, Bcl10, Ube2c, Duox1, Scml2, Ssb, Dlc1, Tox4,
Iqcf3, Ppfia4, Ephx4, Serpinf1, Bhmt, Dmkn, Upk3a, Gsto2, Upk3bl, Tmem200c, Mrpl13, Kctd7, CYP21A2, Cela2a, C1ra, Eif4a2, Plekhg3, Uts2b, Vsig10, Pnpla7, Svil, Plac8l1, Or52n4, Trim25, Tex19.1,
Dhx8, Lactbl1, Wif1, Vwa5a, Gsdma, Arpc1b, Ube3b, Dmtf1, Atp6v0e2, Lynx1, Shank3, Gja4, Pcdhgc4, Kri1, Clec4d, Lrig1, Gopc, Taldo1, Tlr8, Ppp1r35, Slc38a1, Tmem18, TMEM191B, Nol6, Kcne1,
Il18r1, Cops2, Znhit2, Mpc1, Slc29a3, Ccdc88a, Or10p1, Hr, Nrxn3, Sdr9c7, Cers3, Nox1, Nrdc, Col20a1, Septin3, KRTAP4-5, TNFAIP8L2-SCNM1, Faim, Ulk3, Cdk15, Med12, Ttll3, Mageb2, Dapk1, Akr1b1,
Ltc4s, Fabp4, Rfx5, Serpina1f, Ubald2, Capza1, Atp6v1f, ZNF780A, Otor, Fam220a, Redic1, Stxbp4, Polr2d, Adamtsl2, Tmed7, Aar2, ZNF395, B3gat2, Armcx1, Cacna1f, Qtgal, Or4b1, Entpd6, Ndc1, Ucma,
Gcgr, Nsmce4a, Tnfsf4, Pcnp, Ajm1, Tex13d, Hoxb9, Casc3, Il20ra, Trim55, Wdr45, Tm4sf1, Ypel1, Tstd1, Pnkd, Homer1, Mob3c, Zfp428, Tle5, Tmem230, Zfyve27, Sumf2, Wdr27, Gjb3, Mfsd2a,
Pla2g4b, Ngb, Fpr2, Pfn4, Or4d2, Dcun1d1, Srpx, Cnpy2, Csta1, Rnf26, Ermard, Smim29, Rbm12b1, Slc6a12, Ppp3r2, Nab2, Adss1, Apold1, Phka2, Tsga10, Tfrc, Mcm3ap, Lrig3, Pex19, Aph1b,
OR2AK2, Gimap5, Syt12, Rnf182, Nme9, Clic6, Trmt9b, ZNF845, Dip2b, Nrros, Zfp507, Mterf1a, Nek8, Muc16, Ghrh, Snrnp200, Got2, Dnmt3l, Tnfsf13b, Slamf9, Ms4a5, Dgkb, Atg7, Rnase12, Bola3,
Cep295nl, Nudt22, NT5C1B-RDH14, Slc17a4, Cdh17, Oxct2a, Cst3, SLC22A9, Hnf4g, Galk1, Rgs9bp, Prps1l1, Neurl2, Slc1a5, Fundc1, Klhdc7a, Nudt16, Ifit3, REG1A, Tas1r3, Adnp, Lgsn, Lct, Dab2, Cplane1,
Ppp1r14c, Mybpc3, Rps6ka5, Pcdhb5, Mgst2, Senp2, Slc7a7, Tgfbr3l, Sh2b2, Gng12, Hsh2d, Sec14l1, D2hgdh, CTAG1B, Ppp1r15b, Tceanc, Spaca3, Abi3, Sh2d6, Or51s1, Chchd6, Muc1, Spo11, FKBP1C, Fam167b,
Hoxc13, OR5H15, Cd3d, Sack1b, Tmem247, Ccnb1ip1, Ribc2, Myom2, Runx2, Cfap251, Cnrip1, TAS2R10, Arl6ip4, Mrpl20, Foxf2, Brip1, Nemp2, Ell3, Or3a1, Or52b4, Slc9a2, Mindy1, Or2d2, Dnajc15, Ptprb,
KRTAP4-12, Slc16a4, PPP1R2B, Nr0b1, Vwa7, Aim2, LOC124905743, Csf1, Rnaseh2a, Tmem39b, Dpt, Proser3, Krtap3-3, Or11h7, Nudt18, SERPINB1, Oca2, Bmx, ISY1-RAB43, Vamp1, OR4X2, Syt9, Dock8, Or52n2, Foxs1,
Orai3, Ccdc190, Rimbp2, Nlrc3, Slc25a23, Or4e1, Serpinb13, Hepacam2, Ell, Tmem94, Tmem221, Celf4, Uqcr11, Zbtb42, Prss8, Hexb, Magohb, Tgfb1, Arl9, Catsperq, Mras, Adora2a, Or6b3, GRAPL, Trps1,
Sphkap, HLA-DMB, Abraxas2, Ccl7, Parp2, Serpinb11, Eppk1, Usp30, Ccdc134, Borcs5, Nynrin, Fbxw10, Ttf2, Psmb10, Tas2r146-ps1, Fate1, Bpifb6, Cd84, Krt12, Fcgrt, Slc10a1, Krtcap3, Susd2, Il1f10, Lpar3,
C1qtnf1, Faxdc2, Wdr76, Banp, Vgll1, Rsph4a, Cacna1c, Ankrd37, Dyrk1b, SPIN2B, Arhgap26, Gjb4, Aunip, Cd209b, Papln, Galt, Cyb5r1, Scara3, Olfm3, MS4A6A, Mpp4, Cyp24a1, Srp9, Hc, Samhd1,
Itgax, Aplnr, Smim34, Cntn3, Krt7, Slc25a21, Gngt2, CTAGE9, Prss55, Or9a4, Zfp661, Il27ra, Efhc1, Mtus1, Ccdc201, Lingo4, FAM47E-STBD1, Cox4i2, CLDN34, Rassf2, Bcas3, Tmem35a, Pcare, Carm1, Epgn,
Tbx6, Rxfp4, Zfp697, Cfap45, Lzts1, B4galnt3, Svbp, Itga2, Tab3, Phyh, Ost4, Or2w1, Adamts18, OR51T1, Pspc1, Tceanc2, Meiob, Zswim3, Muc19, Tango6, Dhx16, Wipi2, Trim5, Jmjd8, Ahsp,
Plpp5, Ints14, P3r3urf, Gda, Araf, Apln, Rph3a, Glrx, Cdh13, Masp1, Cfap126, VN1R4, Srsf1, Abhd13, Fer1l6, Mon1a, Abca7, TCL1B, Slc2a1, Pdha2, OR7G3, Sh2d1a, Bcas2, Gpr39, Pik3r5,
Ifna7, Adam2, Vwc2l, Smim10l3, Mrgprx1, ARL17B, Gja5, Pip4p2, Add2, Cabp4, Nsrp1, Skor1, Or1m1, Nudt19, Il18, Alkbh7, Rps9, Or56b1, Armcx4, CCL21, Pip4k2b, Naglu, Proc, Insyn2b, Acer2,
Ubd, Gpx6, OR2T5, Sema5b, Ptpra, Asic3, Gal3st3, Atp13a5, Mageb6-ps, Them4, Ubqln4, Hormad1, Scgb3a2, RSPH3, Crtam, Ddx46, Or51b4, Nlrp3, Pnpla2, Dtd1, OR4A16, Vdac2, Myh3, Tgoln2, Matn1,
Dux, Usp21, Apoc3, Or5b3, Dlgap3, Krt85, Card6, Zfp474, Lgr6, Ap5s1, Fbf1, Zfp579, Slc9a7, Slc38a6, CES2, Tmem160, Herc2, Casp2, Slc31a2, Tifab, Plaat1, Zbtb5, Etv1, Scara5, Acrbp,
Or10a2, Siglecl1, Tspan17, Nsdhl, Clec2d, Dnaaf3, Lgals4, Ucn2, Grid1, ALPP, Igsf11, Zmat4, PNMA6F, Plk5, OR10G2, Fam120b, Ctnnb1, Cenph, Cfap70, Fam177a, Fgf22, Daam1, Ppp4r3c1, Has2, Fundc2,
Nmd3, Ccndbp1, Dip2c, Msantd5, Baz2b, Tusc2, Epcam, Lce1m, Mkx, Trmt2b, Ift70b, Slc17a9, Rtl8c, Plscr5, C1QTNF9B, B3gnt4, Smarca1, Galntl5, Tmbim6, Itga11, Ufl1, Bnipl, Dscaml1, Rad51ap1, Xkr9,
Obp2b, Or6c68, Cpsf6, Scn7a, Slc36a3, Patj, Trim16, Gabrb2, Tmem212, Armh4, Olfml2b, Ranbp2, Slc35b2, Hrct1, Ctsf, Tspyl1, Plekhb1, REG1B, Smug1, RNF113A, Ccr6, Cabp2, Pde6a, Apcs, Sft2d2,
Trim28, Eri2, Ciz1, Adam20, Chadl, Arhgap30, Zcchc10, Ier3, Fam20c, Slamf7, Gpr15, Gpr82, Unc13d, Def8, Nars1, Dis3l2, Stmp1, Crocc2, Thumpd3, Abcf2, Prss16, Map4k2, Ramp2, Pcp2, Brme1,
Isca1, Adad2, SPINK9, Il36b, Adhfe1, Ssrp1, Henmt1, Usp44, Dbx2, Tmem186, OR5F1, Shank1, Pvr, Fuca2, Or5d14, Slc2a6, Sub1, Grina, Bspry, Mrc1, Ints11, Ankrd34c, Metap2, Slc6a1, Trex1,
Pcdhb4, Bend5, Dnajb6, Gpm6a, Eme1, Mrpl45, Pnisr, Amh, Habp2, Gjd3, Mknk2, Or52a5, Sdhc, Odf1, Pars2, Ces1g, Hcst, Mre11a, Slc47a1, Zfp593, Mkrn2, Xrcc6, Ppp1r3g, Sprn, Or52m1,
Spata32, Sel1l2, Fgf1, Bglap, Tmc5, Pheta1, Psen1, C5ar1, Tcp11l1, OR14A2, Kcnh6, Mcee, Rdh12, Batf, Sftpc, Or10w1, Prr27, Cdc5l, UTP14C, Ptp4a1, Mtnr1a, Lrfn1, Rrn3, Tpsb2, Stx7,
Kpna1, Spdef, Nr2e3, Pde5a, Lrrc17, Ret, Il10ra, Slc16a7, Rnf227, Pmch, Pgf, Tgfb1i1, Sumo2, Cd1d1, Polg2, Clic5, Tfe3, Ahcy, Tbc1d7, Hemgn, Myot, Dnajc12, Invs, H2ac4, Nubp2,
Zap70, Fbxo41, Ngfr, Bfar, Fgd2, Crispld2, Ambp, Nup50, Awat2, Psmd6, Fam135b, Apof, Chmp2a, Ifngr2, Alkbh8, Pgpep1l, ZNF721, Or9k2, Ccm2, Tnni3, Slc52a3, Gpld1, Bclaf3, Itch, DEFB115,
Ccbe1, Lysmd1, Arhgap25, Uba7, Glp2r, Lrrc58, Gnb3, Rps6kc1, Dmac2, Txk, Cox11, Dennd2d, SPATA31F1, Them5, Hspa1b, Acsm1, Prlr, Or5d3, Cyfip1, Gata4, Ccr2, Lig4, Or5m3, Mrps10, ZNF429,
SETSIP, Meox2, Nphs2, Snrnp48, Pick1, Sbno2, Tceal6, Prdm5, Tmem207, Cldnd1, Ccdc146, Cfap276, Pold1, Nfatc2, Gca, Fabp2, Psmc2, Mobp, Serpina6, Ptger2, Thumpd2, VN1R5, RBMY1D, Txndc15, Pate1,
Calb2, Fbxo31, Oscp1, Snx27, Sbds, Abcg1, Cass4, Epha2, Ccdc17, HBE1, Nhsl3, Fut7, Tagap, Cldn6, Or10g6, CIST1, Tpte, Eif1ax, Kng1, Lysmd4, Tppp2, Sult2a1, Rab40b, Arhgap15, Foxi1,
Cpped1, Igflr1, Ugt3a2, Cstf2, Cpt1b, Trim26, Hhipl1, Ndufb11, Cthrc1, Rhoh, DDTL, Kcnmb1, Plbd2, Zfp575, Chad, Jmjd6, Dgke, Sltm, SERPINA1, Gzmb, Tmem163, Rpl10a, Hoxb2, Fadd, Slc6a6,
Pex14, Cp, Ifng, Cxxc1, Rtkn, Spatc1l, Stk36, Tmem178b, Zscan12, St6gal2, Ackr5, Smpdl3a, Exoc3l, Bdh1, Caln1, Tmed9, Lefty1, Spata24, Hdac7, Dock1, Dsg1a, Mbnl2, Lmbr1, Or10q1, Msmb,
Astl, Tpp2, Ly6g6f, Mfsd6l, Fam111a, Taf5, Zfp326, Zfp90, Bcat2, Dph2, Ccdc185, Ang, Mdfic2, Csnk1e, Cadps2, Was, Jmjd4, Gldn, Rac2, Napsa, Cdcp1, Dennd6a, Ccr7, Sco2, Nags,
Serpine1, Spata45, Ddx25, Rab19, Rhoq, Pdcd4, Fmo4, Or8k3, Pudp, Lrtm1, Cab39l, Atp10a, Slc5a2, Ly6g5c, Zdhhc24, Ptprcap, Or8d1, Prnp, Zfp518b, Zcchc4, Lats2, Bbs12, Psmg1, Npsr1, Krtap5-2,
Zfp382, CCT8L2, Scnn1a, Apoa2, Chrna1, Nostrin, Ldb3, Atp6ap1, KRTAP10-11, Thap1, Agps, Lhfpl5, Slc22a12, Ywhaz, Cracr2b, Gpr143, KRTAP13-3, Eml2, Klkb1, Cep170b, Odaph, Oxsm, Jph3, OR10AG1, Adgrg7,
Gimap8, Ammecr1l, Rnase13, Mrpl40, Cdc20, Traip, Icam2, Akain1, Gjb6, Tbx1, Snrpb2, Snx4, Gab2, Rtp4, Septin5, Ssu2, Ppbp, Sema3g, Gnai1, Ube2s, Pdia6, Zglp1, Slc48a1, Msto1, Stard3,
Pah, Pgghg, Mex3b, Pglyrp2, Pkd1l1, Hipk1, Mrpl12, OR5A2, Egfr, Dnajc18, Cldn15, Qrich2, Slc36a2, Dpf1, Prr15, Pdzd2, OR5K4, Hspb3, Dok2, Qng1, Pou3f2, Aknad1, Ascc2, OR7G2, Upb1,
OR5K2, Pard3b, Ntpcr, Hoxc9, DEFB116, Spmip9, Nme7, Ly6d, Cldn2, Slc25a24, Bpifb4, Gp1bb, Cer1, Ugt1a7c, Cnksr3, Cldn20, Serpinb6a, Kcnma1, Qtrt1, Adgrf3, Lztr1, INS, B3galt9, Map3k19, Kcnk13,
Emb, Fgf13, Insl3, Or8b3, Adam28, Pram1, Uhrf1, Grpel1, Cd79b, Usp51, Gkn1, Adam21, Erp44, CLCA4, Col26a1, Pdpk1, Ccdc68, Plpp3, Atf6b, Chchd4, Rffl, OR5T3, Asb6, Oas1b, PWWP4,
Styx, Dnajb13, Endou, Or8a1, Coil, Cnga2, Pfdn5, Alyref, Lgals3bp, Tnfaip8l2, Awat1, Ap3d1, Cdpf1, Cacna2d2, Mpv17, Zp4-ps, Adcy8, Serpinb12, Mageb5, Myt1, Tcl1, Decr1, MIURF, Noazfp, Minpp1,
Trabd, Paf1, Acsl6, Or2a14, Or1j4, Lrrc2, Llgl2, Fasn, Havcr1, Gbp2, Atp5mj, Tspan32, Fam107a, Fam161a, Arhgap18, SERPINA3, Hnrnpl, Bcl2a1a, Rara, Lama4, Cimap1d, Cycs, Mindy4, Eid3, Dennd1c,
Galnt6, Fgl2, Polr1b, Timm29, Lgalsl, Map4k5, Tbx22, Mybph, Rcor2, Lipn, Nxph2, Ifi211, Lmtk3, Sp8, Zkscan17, Ophn1, Dnpep, Lif, Cptp, Rgs4, Scarf1, Klf8, Slc39a10, Cort, Zfp865,
Zcchc12, Nyx, Ccl27a, Uimc1, Ybey, Pate3, Dop1b, Gsg1, Neu4, Pcdhgb6, Panx3, Gabarap, LPA, Nlrp2, Cyth2, Wdr81, Tax1bp1, Oc90, Maf, Rbfox3, Shcbp1, Apobr, St18, Zdhhc1, Prss57,
SERPINB3, Tsen2, Atp4a, Tube1, Defa6, Cbr4, Tmprss9, Nxf2, Dnajb7, Colec12, CYP4F22, Gapdh, Cd37, Ptgdr2, B3galt4, Or10g3, Spop, Sycp1, Snip1, Taf7l, Mmp7, Dstyk, Inpp4b, Cs, Eid1,
Ccdc8, Kmt5a, Dtx2, OR4C45, Arhgap45, KRTAP5-11, Lsm10, Reg4, Sapcd1, Acp3, Glt6d1, Or5an1, DEFB132, Smpdl3b, Rplp2, Ccl3, Hibch, Or51i1, Sec14l2, Slc1a4, Idnk, Or8b4, Stx17, Ift57, Enthd1,
Katna1, Ackr1, Zbtb24, Stat6, Fam181b, Gsdmc, Mthfd1l, Noxo1, Sri, Ca10, Gmeb2, Nrbf2, Lrrc26, Adat2, Dnaaf6, Epsti1, Or51q1, Bcl11b, Apol6, OR5W2, Rgs18, Gemin8, Asap2, Pus7, Nms,
Prr14, Mrpl41, Gpbar1, Spag4, Galnt1, Slc6a16, Cd2, Bin2, Pmvk, Nlrp6, Spaca7, Stbd1, Cers2, Cd244a, ZNF483, Ccdc187, Slc19a2, Lama2, KRT6C, Slc17a3, Tasl, Ccdc138, Nisch, Zc3h12a, Pomt1,
Zfp146, Ptp4a2, Sidt1, B3glct, Cbx1, Tnnt1, Or2b11, Cdh12, Cox7a2l, Plcxd1, Retnlb, Lrrc34, Glb1l3, Aldh3b2, Csnk1g2, Rd3l, Zp3, Pax2, Htra1, Pfkp, Mpv17l, Dnah9, Exoc4, Gpbp1l1, Or51i2,
Grb14, Atp2a1, Dpm3, Cxcl17, P2ry13, Nkx1-2, Sdhb, Laptm5, OR10H3, Dhrs11, Atosa, Chia1, Atg4a, Tacc2, Irf7, Tfap2b, Krtap4-1, Mpeg1, Sectm1b, Saraf, Angel1, Ccin, Tmem101, Rnase10, Slco4a1,
Plppr4, Cd28, Klrb1, Med10, Mutyh, Dusp28, Mrpl3, Ptp4a3, Lgmn, FAM236B, Pabpc4, Stard13, Or10a3, Drc11l, Lmtk2, Spam1, Rrp9, Stab1, CLEC4C, Tlr3, Bcl2l15, Spem2, Asdurf, Rbp1, Fam228b,
Cd300c, Pmel, Bpifa1, Tgm3, Gzma, Miip, Ripk1, Ubl4a, Mei1, Aurkaip1, Prelid3a, Tmem81, Mtmr12, Loxl4, Vps33b, Snx3, Larp7, Gcat, Dhrs7c, Ccdc170, Inhbe, Nlrp4e, Mmp13, Pex11b, SFTPA2,
Pdxdc1, TAS2R60, Gpr171, Bco1, Rin1, Prok1, Sptlc3, Gdi1, Hsd11b1, Itih5, BOD1L1, Sparcl1, Dmbt1, OR4C46, Prss51, Cfi, Tmt1b, Ccnh, Tac4, Dph5, Dpm2, Ikzf5, Acadsb, Bdp1, Dpep3,
Nsun3, Mcat, Filip1, Cflar, Bco2, Apol7a, Nectin2, Meig1, Lyz1, Klk1, Bnip5, Vbp1, Efemp1, Lrp8, Csmd2, DEFB4B, Pck2, Cd300ld, Fcna, Blk, Abca9, SLFN12L, Capstert, Kcnk7, Akr1b10,
Lancl2, Sytl1, Gabra3, OR2AJ1, Il18bp, LOC112694756, Fam110c, Tns2, Chek2, Ddr1, Wnt7a, Kcnj3, ZNF44, Or2w3, Raet1e, Itga10, DYNLT1, Cimap3, Camk1g, Insc, Asb18, Retn, Calcoco1, Sar1b, Nme8,
Mogat1, Tek, Dusp19, Lrrc71, Ensa, Scimp, Or2h1, Mroh9, Dnttip1, Lyplal1, Ikzf4, Atp9b, Birc7, Irgm1, C4bp, Mrps34, UGT1A3, Triobp, TGIF2LY, Spns3, Poli, Fam240b, Stat1, Iqcj, Psmd5,
Dnali1, Slc22a13, Mxra8, Mycbp2, Ikzf1, Mrpl37, Hsd17b4, Sh3bgrl, Spcs3, Rnasel, Milr1, Fam181a, Nlrp9b, Tox, Pou2f2, Acp5, Mfn1, Kyat1, Adgrb2, Dnajc2, Rgl2, Selenow, Galr3, Iapp, Osr1,
Or5al1, SLCO1A2, Crisp3, Nanos3, Rptor, Anapc16, Cd63, Adgrf1, Nicn1, Prap1, Nt5e, Btbd19, Arsi, Capn3, Tmprss5, Ifne, Klc3, Alms1, Spmip10, Cmpk2, Egr1, Chac2, Pds5b, Mpo, Rab27a,
Sgsm3, Zscan22, Avil, Atp6v1g2, Sh2d1b1, Il22, Pptc7, Arhgap29, Vegfd, Or5d18, Toe1, Ccdc126, Lmntd2, Fxyd2, Entpd3, Cdk20, B3galt1, Kirrel3, Elmo3, Gk2, Pip5k1c, Rab7b, Atg5, Cd40, Btla,
Mapk1, Clvs1, Adh7, Cyb5r4, DYNLT2, Hoxb6, Dnah8, Med22, Piwil1, Pigt, Mia3, Capza2, Tmem214, Eif3h, Agr2, P4ha1, Gmip, Arhgap8, Nhp2, Tmt1a, Senp6, Gars1, Ormdl2, Tmem86b, Capn12,
Myorg, Ghrhr, Wdtc1, Setd2, Cfap58, H2bc13, Slc6a20b, Il23a, Pyroxd2, Amn, Nudt7, Bpifc, Grin3b, Ppp1r17, Tmem138, Hykk, Zfp260, Sos1, S100a6, Trappc3, Pla2g4f, Or5v1, Slc22a5, Otc, Rnf11,
Or8b12, Krt33a, Zmat5, Susd4, Plxnb3, OR7E24, Axin1, Ociad2, Lrrc9, Nod2, Dtymk, Kcnk1, Ifngr1, Ppa1, Tmem177, Grm7, Clic4, CYP2J2, Epx, Jak3, Hpcal4, Rdh14, Ido2, Lpgat1, Hsf2bp,
Hsd17b13, Or4d10, Plac8, Acy3, Vwa3a, Plcz1, Acot9, N4bp2l2, ZNF648, Commd7, LILRB5, Aifm2, Tapbpl, Bsg, Tug1, Ackr3, Sgip1, Klhdc8a, Cirbp, Pnkp, Cpne2, Bsnd, Cyp7b1, Plaat3, H3Y2,
Rims4, Kcnh1, Ppp1r18, Mfap1a, Ube2e2, Lmod1, Clca2, Dspp, ZNF317, Polr3c, Ptchd3, Iqcc, CYP4F8, Prkcq, Fbxo4, Dclk3, Kynu, Adam33, Dlx1, Ccdc71, Cd24a, Mpz, Sgf29, Selenbp1, Mrpl23,
P2ry12, Idi2, Flt4, Ankrd31, Pcdhb14, Cxadr, Thbs4, Cd209a, Hexd, OR14C36, Cwh43, Mansc4, Cdh15, Tex12, Drc11, Aadacl4, Csrp1, Prkrip1, Mtmr14, Epdr1, Cntf, Pdhx, Gpd1, Mettl4, Otog,
Crip3, Pabpc6, Slc9a4, Ndufb10, Pde6g, Tlr9, Emd, Irag2, Adipor2, Fam229b, Cldn5, Smim17, Slc36a1, Pcnx4, Inafm2, Adat3, Rep15, Adra1a, Aarsd1, Fscb, Gstp1, Cacng5, Sv2a, Pm20d1, Cxxc5,
Gpcpd1, RHOXF1, Rgs11, Ptafr, Osbpl11, Akap3, Ndrg3, Kplce, Lrif1, KRTAP4-3, Rplp1, Pola2, Sofu1, Eva1a, Hrk, Nsmce2, Ifnlr1, Scrn1, Or9i1, Tmem115, OR8G5, Dcaf12l2, Ldaf1, Sox14, Sap18,
Aacs, Fgf4, Dglucy, Arhgap40, Clic3, B3gnt6, Kcnh8, Mrgbp, Caap1, Commd8, Rgs8, B3gnt7, Clec11a, Tceal7, Pja1, Fen1, Naa80, Myef2, Mycn, Reep2, Brf2, OR7A17, Ece1, LRRC37A2, Faf2,
Anxa1, Mtm1, Gstm1, Syt5, Cxcl13, Rgs21, Psen2, Elf5, Chga, Atraid, Actl6b, H4C15, Saxo1, Adamts8, Phf11, Fabp12, Unkl, Mrnip, Grk1, Psmb11, Or4a15, Utp20, Mrps31, Trim14, Hrnr,
Pcbp4, Cul1, Smim44, Epc2, Gask1a, Runx1, Ubxn10, Kcnv2, Prl, Slc38a9, Oat, Mcfd2, Bcl9, Plscr1, Nkpd1, Adgre1, Colgalt2, Hspa1l, Sema6d, Klrc1, Bloc1s5, Cdk3
